THIETHYLPERAZINE MALATE
Homo sapiens, DGIdb

Targets (8):
- GFER (growth factor, augmenter of liver regeneration): DTC
- RAD52 (RAD52 DNA repair protein): DTC
- IDH1 (isocitrate dehydrogenase (NADP(+)) 1): DTC
- KDM4A (lysine demethylase 4A): DTC
- BAZ2B (bromodomain adjacent to zinc finger domain 2B): DTC
- DRD2 (dopamine receptor D2): inhibitor; ChEMBL
- PLIN1 (perilipin 1): DTC
- EHMT2 (euchromatic histone lysine methyltransferase 2): DTC
